GO term: neuropeptide hormone activity
Species: Homo sapiens
Database: Gene Ontology annotations
Description: The action characteristic of a neuropeptide hormone, any peptide hormone that acts in the central nervous system. A neuropeptide is any of several types of molecules found in brain tissue, composed of short chains of amino acids; they include endorphins, enkephalins, vasopressin, and others. They are often localized in axon terminals at synapses and are classified as putative neurotransmitters, although some are also hormones.
Identifier: GO:0005184
Synonyms: neurohormone
Parent terms: is a hormone activity; is a neuropeptide activity
Child terms with annotated genes: neurohypophyseal hormone activity (2)
Aspect: molecular function
Evidence codes: IBA biological aspect of ancestor; IDA direct assay; IEA electronic annotation; IGI genetic interaction; IMP mutant phenotype; ISS sequence or structural similarity; NAS non-traceable author statement; TAS traceable author statement

Genes annotated directly (30):
- ADCYAP1 (adenylate cyclase activating polypeptide 1): enables, TAS PMID:2302217; IDA PMID:23800469; IDA PMID:35477937; IDA PMID:36385145; 2 more
- AGRP (agouti related neuropeptide): enables, IDA PMID:15927146; TAS PMID:9311920; IBA; IEA
- AVP (arginine vasopressin): enables, TAS PMID:1740104; IDA PMID:18402937; IBA; IEA
- CALCB (calcitonin related polypeptide beta): enables, TAS PMID:2985435
- CARTPT (CART prepropeptide): enables, IEA
- CCK (cholecystokinin): enables, IEA; IBA; ISS PMID:15374756
- CORT (cortistatin): enables, IDA (has input MRGPRX2) PMID:34789874; IDA (has input MRGPRX2) PMID:34789875; IDA PMID:9125122; IBA
- CRH (corticotropin releasing hormone): enables, TAS PMID:7867564
- ECRG4 (ECRG4 augurin precursor): enables, IGI with UniProtKB:D4A540-PRO_0000415564 (occurs in hypothalamus) PMID:20233222
- GAL (galanin and GMAP prepropeptide): enables, NAS PMID:1722333; IDA PMID:24517231; IBA
- GHRH (growth hormone releasing hormone): enables, IEA; IBA
- GRP (gastrin releasing peptide): enables, IDA PMID:8756537; IBA
- HCRT (hypocretin neuropeptide precursor): enables, IBA; IEA
- NPFF (neuropeptide FF-amide peptide precursor): enables, IEA; IBA
- NPPA (natriuretic peptide A): enables, IMP PMID:19646991
- NPY (neuropeptide Y): enables, TAS PMID:2427515; IBA
- NTS (neurotensin): enables, IEA
- OXT (oxytocin/neurophysin I prepropeptide): enables, IBA; IEA
- PENK (proenkephalin): enables, TAS PMID:7057924
- PNOC (prepronociceptin): enables, TAS PMID:10419552
- PRLH (prolactin releasing hormone): enables, IBA; IEA
- PYY (peptide YY): enables, IDA (part of G protein-coupled receptor signaling pathway; has input NPY2R; directly positively regulates peptide YY receptor activity) PMID:7592910; IBA
- QRFP (pyroglutamylated RFamide peptide): enables, IDA PMID:14657341; IBA
- SPX (spexin hormone): enables, IMP PMID:17284679; IDA PMID:24517231; IEA; IBA
- TAC1 (tachykinin precursor 1): enables, IDA (has input MRGPRX2) PMID:30686732; IDA (has input MRGPRX2) PMID:34789875
- UCN (urocortin): enables, TAS PMID:8612563
- UCN2 (urocortin 2): enables, IDA (has input CRHR2) PMID:11329063; IEA
- UCN3 (urocortin 3): enables, IDA (has input CRHR2; part of general adaptation syndrome) PMID:11329063; IEA
- VGF (VGF nerve growth factor inducible): enables, IEA; IBA
- VIP (vasoactive intestinal peptide): enables, TAS PMID:10096039; IDA PMID:3456568; IDA PMID:36385145; IEA; 1 more

Genes annotated directly: enables, IBA (4):
- ASIP (agouti signaling protein)
- PYY3 (peptide YY 3 (pseudogene))
- PPY (pancreatic polypeptide)
- NMB (neuromedin B)
